TNF-alpha/NF-kappa B signaling complex 5
Homo sapiens, Harmonizome dataset CORUM Protein Complexes

Link: http://mips.helmholtz-muenchen.de/genre/proj/corum/complexdetails.html?id=5233
Set type: protein complex
Association: protein-protein complex associations from curated complexes
Measurement: association by literature curation

Genes (25):
- CHUK (component of inhibitor of nuclear factor kappa B kinase complex)
- CUL1 (cullin 1)
- FBXW11 (F-box and WD repeat domain containing 11)
- IKBKB (inhibitor of nuclear factor kappa B kinase subunit beta)
- IKBKG (inhibitor of nuclear factor kappa B kinase regulatory subunit gamma)
- IQGAP2 (IQ motif containing GTPase activating protein 2)
- KPNA2 (karyopherin subunit alpha 2)
- LRPPRC (leucine rich pentatricopeptide repeat containing)
- MCC (MCC regulator of Wnt signaling pathway)
- MTIF2 (mitochondrial translational initiation factor 2)
- NFKB1 (nuclear factor kappa B subunit 1)
- NFKB2 (nuclear factor kappa B subunit 2)
- NFKBIB (NFKB inhibitor beta)
- PDCD2 (programmed cell death 2)
- POLR1A (RNA polymerase I subunit A)
- POLR1B (RNA polymerase I subunit B)
- POLR1D (RNA polymerase I and III subunit D)
- POLR1E (RNA polymerase I subunit E)
- POLR1G (RNA polymerase I subunit G)
- POLR2H (RNA polymerase II, I and III subunit H)
- POLR2L (RNA polymerase II, I and III subunit L)
- RASAL2 (RAS protein activator like 2)
- REL (REL proto-oncogene, NF-kB subunit)
- RELA (RELA proto-oncogene, NF-kB subunit)
- SKP1 (S-phase kinase associated protein 1)
